GOBP_POSITIVE_REGULATION_OF_INTERLEUKIN_1_PRODUCTION
Mus musculus, MSigDB 2026.2.Mm, GO biological process

positive regulation of interleukin-1 production

Exact source: GO:0032732

Members (74):
- Ager (advanced glycosylation end product-specific receptor)
- Aim2 (absent in melanoma 2)
- App (amyloid beta precursor protein)
- Calca (calcitonin/calcitonin-related polypeptide, alpha)
- Camp (cathelicidin antimicrobial peptide)
- Casp1 (caspase 1)
- Casp4 (caspase 4, apoptosis-related cysteine peptidase)
- Casp8 (caspase 8)
- Ccl19 (C-C motif chemokine ligand 19)
- Ccl20 (C-C motif chemokine ligand 20)
- Ccl3 (C-C motif chemokine ligand 3)
- Ccn1 (cellular communication network factor 1)
- Ccr5 (C-C motif chemokine receptor 5)
- Ccr7 (C-C motif chemokine receptor 7)
- Cd36 (CD36 molecule)
- Clec7a (C-type lectin domain family 7, member a)
- Egr1 (early growth response 1)
- F2rl1 (F2R like trypsin receptor 1)
- Fzd5 (frizzled class receptor 5)
- Gbp5 (guanylate binding protein 5)
- Gsdma3 (gasdermin A3)
- Gsdmd (gasdermin D)
- Havcr2 (hepatitis A virus cellular receptor 2)
- Hdac1 (histone deacetylase 1)
- Hdac2 (histone deacetylase 2)
- Hk1 (hexokinase 1)
- Hmgb1 (high mobility group box 1)
- Hspb1 (heat shock protein family B (small) member 1)
- Ifi207 (interferon activated gene 207)
- Ifnar1 (interferon (alpha and beta) receptor 1)
- Ifng (interferon gamma)
- Ighd (immunoglobulin heavy constant delta)
- Il16 (interleukin 16)
- Il17a (interleukin 17A)
- Il6 (interleukin 6)
- Inava (innate immunity activator)
- Isl1 (ISL1 transcription factor, LIM/homeodomain)
- Jak2 (Janus kinase 2)
- Lgals9 (lectin, galactose binding, soluble 9)
- Lilra5 (leukocyte immunoglobulin-like receptor, subfamily A (with TM domain), member 5)
- Lpl (lipoprotein lipase)
- Malt1 (MALT1 paracaspase)
- Mefv (Mediterranean fever)
- Myd88 (myeloid differentiation primary response gene 88)
- Naip5 (NLR family, apoptosis inhibitory protein 5)
- Nek7 (NIMA (never in mitosis gene a)-related expressed kinase 7)
- Nlrc4 (NLR family, CARD domain containing 4)
- Nlrp10 (NLR family, pyrin domain containing 10)
- Nlrp1a (NLR family, pyrin domain containing 1A)
- Nlrp1b (NLR family, pyrin domain containing 1B)
- Nlrp3 (NLR family, pyrin domain containing 3)
- Nlrp6 (NLR family, pyrin domain containing 6)
- Nod1 (nucleotide-binding oligomerization domain containing 1)
- Nod2 (nucleotide-binding oligomerization domain containing 2)
- P2rx7 (purinergic receptor P2X, ligand-gated ion channel, 7)
- Panx1 (pannexin 1)
- Panx2 (pannexin 2)
- Panx3 (pannexin 3)
- Pycard (PYD and CARD domain containing)
- Rela (Rela proto-oncogene, NFKB subunit)
- Ripk2 (receptor (TNFRSF)-interacting serine-threonine kinase 2)
- S100a13 (S100 calcium binding protein A13)
- Smad3 (SMAD family member 3)
- Stat3 (signal transducer and activator of transcription 3)
- Stmp1 (short transmembrane mitochondrial protein 1)
- Tlr2 (toll-like receptor 2)
- Tlr4 (toll-like receptor 4)
- Tlr6 (toll-like receptor 6)
- Tlr8 (toll-like receptor 8)
- Tmed10 (transmembrane p24 trafficking protein 10)
- Tnf (tumor necrosis factor)
- Tyrobp (TYRO protein tyrosine kinase binding protein)
- Usp50 (ubiquitin specific peptidase 50)
- Wnt5a (WNT family member 5A)
